Organism: Xenopus laevis
Source: Gene Ontology annotations
Aspect: biological process
Evidence codes: IEA electronic annotation

Genes annotated directly (1):
- ids.L (iduronate 2-sulfatase L homeolog): acts upstream of or within, IEA

Further genes annotated to more specific terms (88):
- pfkp.L (phosphofructokinase, platelet L homeolog)
- gm2a.S (GM2 ganglioside activator S homeolog)
- aldob.S (aldolase, fructose-bisphosphate B S homeolog)
- aldoa.S (aldolase, fructose-bisphosphate A S homeolog)
- gapdh.S (glyceraldehyde-3-phosphate dehydrogenase S homeolog)
- hk1.L (hexokinase 1 L homeolog)
- gpd1.L (glycerol-3-phosphate dehydrogenase 1 L homeolog)
- hk3.L (hexokinase 3 L homeolog)
- pgam1.S (phosphoglycerate mutase 1 S homeolog)
- pgam1.L (phosphoglycerate mutase 1 L homeolog)
- itpa.L (inosine triphosphatase L homeolog)
- lyg2.S (lysozyme G-like 2 S homeolog)
- ada.S (adenosine deaminase S homeolog)
- gns.S (glucosamine (N-acetyl)-6-sulfatase S homeolog)
- hkdc1.S (hexokinase domain containing 1 S homeolog)
- pfkm.S (phosphofructokinase, muscle S homeolog)
- ada2.L (adenosine deaminase 2 L homeolog)
- gns.L (glucosamine (N-acetyl)-6-sulfatase L homeolog)
- itpa.S (inosine triphosphatase S homeolog)
- eno1.S (enolase 1 S homeolog)
- upp2.S (uridine phosphorylase 2 S homeolog)
- samhd1.L (SAM domain and HD domain 1 L homeolog)
- dctpp1.L (dCTP pyrophosphatase 1 L homeolog)
- pde4b.S (phosphodiesterase 4B S homeolog)
- pgam2.L (phosphoglycerate mutase 2 L homeolog)
- hk3.S (hexokinase 3 S homeolog)
- glb1l.L (galactosidase beta 1 like L homeolog)
- foxk2.L (forkhead box K2 L homeolog)
- npl.S (N-acetylneuraminate pyruvate lyase (dihydrodipicolinate synthase) S homeolog)
- gpi.L (glucose-6-phosphate isomerase L homeolog)
- pglyrp2.L (peptidoglycan recognition protein 2 L homeolog)
- gck.L (glucokinase (hexokinase 4) L homeolog)
- pgk1.S (phosphoglycerate kinase 1 S homeolog)
- pglyrp1.S (peptidoglycan recognition protein 1 S homeolog)
- gpi.S (glucose-6-phosphate isomerase S homeolog)
- ctbs.L (chitobiase L homeolog)
- pklr.L (pyruvate kinase L/R L homeolog)
- amdhd2.L (amidohydrolase domain containing 2 L homeolog)
- gba2.S (glucosidase, beta (bile acid) 2 S homeolog)
- pkm.L (pyruvate kinase M1/2 L homeolog)
- gla.S (galactosidase alpha S homeolog)
- ngly1.S (N-glycanase 1 S homeolog)
- pkm.S (pyruvate kinase M1/2 S homeolog)
- ctbs.S (chitobiase S homeolog)
- ugcg.L (UDP-glucose ceramide glucosyltransferase L homeolog)
- npl.L (N-acetylneuraminate pyruvate lyase (dihydrodipicolinate synthase) L homeolog)
- tpi1.S (triosephosphate isomerase 1 S homeolog)
- eno3.L (enolase 3 (beta, muscle) L homeolog)
- pgam2.S (phosphoglycerate mutase 2 S homeolog)
- tpi1.L (triosephosphate isomerase 1 L homeolog)
- pklr.S (pyruvate kinase L/R S homeolog)
- aldoa.L (aldolase, fructose-bisphosphate A L homeolog)
- pde4a.S (phosphodiesterase 4A S homeolog)
- gapdh.L (glyceraldehyde-3-phosphate dehydrogenase L homeolog)
- pgk1.L (phosphoglycerate kinase 1 L homeolog)
- dera.S (deoxyribose-phosphate aldolase (putative) S homeolog)
- pde4c.S (phosphodiesterase 4C S homeolog)
- renbp.L (renin binding protein L homeolog)
- aldoc.L (aldolase, fructose-bisphosphate C L homeolog)
- pde8a.L (phosphodiesterase 8A L homeolog)
- galc.L (galactosylceramidase L homeolog)
- bpgm.S (bisphosphoglycerate mutase S homeolog)
- gusb.S (glucuronidase beta S homeolog)
- ada2.S (adenosine deaminase 2 S homeolog)
- nudt16.L (nudix hydrolase 16 L homeolog)
- XB5763442.S (provisional ortholog of chitinase acidic S homeolog)
- chit1.S (chitinase 1 (chitotriosidase) S homeolog)
- gba1.L (glucosylceramidase beta 1 L homeolog)
- aldob.L (aldolase, fructose-bisphosphate B L homeolog)
- pde8a.S (phosphodiesterase 8A S homeolog)
- pfkm.L (phosphofructokinase, muscle L homeolog)
- eno1.L (enolase 1 L homeolog)
- ugcg.S (UDP-glucose ceramide glucosyltransferase S homeolog)
- dut.S (deoxyuridine triphosphatase S homeolog)
- pde4b.L (phosphodiesterase 4B L homeolog)
- pfkp.S (phosphofructokinase, platelet S homeolog)
- hkdc1.L (hexokinase domain containing 1 L homeolog)
- upp1.L (uridine phosphorylase 1 L homeolog)
- bpgm.L (bisphosphoglycerate mutase L homeolog)
- gm2a.L (GM2 ganglioside activator L homeolog)
- dut.L (deoxyuridine triphosphatase L homeolog)
- upp2.L (uridine phosphorylase 2 L homeolog)
- naga.L (N-acetylgalactosaminidase, alpha- L homeolog)
- ngly1.L (N-glycanase 1 L homeolog)
- gpd1l.L (glycerol-3-phosphate dehydrogenase 1 like L homeolog)
- gusb.L (glucuronidase beta L homeolog)
- eno4.L (enolase 4 L homeolog)
- naga.S (N-acetylgalactosaminidase, alpha- S homeolog)

GO term: carbohydrate derivative catabolic process
The chemical reactions and pathways resulting in the breakdown of carbohydrate derivative.
Identifier: GO:1901136
Synonyms: carbohydrate derivative breakdown; carbohydrate derivative catabolism; carbohydrate derivative degradation
Parent terms: is a catabolic process; is a carbohydrate derivative metabolic process
Child terms with annotated genes: aminoglycan catabolic process (9); glycoprotein catabolic process (5); ribonucleotide catabolic process (44); glycolipid catabolic process (11); glycerol-3-phosphate catabolic process (2); amino sugar catabolic process (8); deoxyribose phosphate catabolic process (8); glycosyl compound catabolic process (6)
